Term: T-lymphocyte
Species: Rattus norvegicus
Database: TISSUES (Jensen lab), knowledge channel; confidence from 1 to 5
Description: Any of several lymphocytes (as a helper T cell) that differentiate in the thymus, possess highly specific cell-surface antigen receptors, and include some that control the initiation or suppression of cell-mediated and humoral immunity (as by the regulation of T and B cell maturation and proliferation) and others that lyse antigen-bearing cells.
Identifier: BTO:0000782
Parent terms: is a lymphocyte
Child terms with annotated genes: pre-T-lymphocyte (1)
Aspect: BrendaTissueOBO

Genes annotated directly: confidence 4, UniProtKB-RC (4):
Tnfrsf4 Gzmb Canx Gzmbl2

Further genes annotated to more specific terms (1):
- Spn (sialophorin)
